# Noonan syndrome 10

Organism: Homo sapiens
Source: Rat Genome Database disease ontology annotations
Evidence codes: IAGP association of genotype and phenotype; ISS sequence or structural similarity

A Noonan syndrome that has material basis in heterozygous mutation in the LZTR1 gene on chromosome 22q11.

Genes annotated directly (1):
- LZTR1 (leucine zipper like post translational regulator 1): IAGP from ClinVar; IAGP from OMIM; IAGP from ClinVar PMID:16199547; 12 more

Identifier: DOID:0060588
Synonyms: AUTOSOMAL RECESSIVE NOONAN-LIKE SYNDROME DUE TO COMPOUND HETEROZYGOUS VARIANTS IN LZTR1; NS10
Parent terms: is a autosomal dominant disease; is a Noonan syndrome
